GO term: L-aspartate transmembrane transporter activity
Species: Arabidopsis thaliana
Database: Gene Ontology annotations
Description: Enables the transfer of L-aspartate from one side of a membrane to the other. L-aspartate is the anion derived from aspartic acid.
Identifier: GO:0015183
Parent terms: is a acidic amino acid transmembrane transporter activity; is a L-amino acid transmembrane transporter activity; is a C4-dicarboxylate transmembrane transporter activity
Aspect: molecular function
Evidence codes: IMP mutant phenotype

Genes annotated directly (1):
- AT3G01760 (Transmembrane amino acid transporter family protein): enables, IMP PMID:25005136
